Organism: Homo sapiens
Source: Harmonizome dataset COMPARTMENTS Text-mining Protein Localization Evidence Scores
Set type: cellular component
Association: protein-cellular component associations from automated text-mining of biomedical literature
Measurement: association by text-mining

Genes (48):
SCAMP2, EXOC6B, CA8, NLRP2, GPC3, AGPS, TRAPPC9, SCAMP1, RANBP2, ARL2, RAN, NEDD1, RAB25, SLC25A16, CDR1, FCGR3A, DNM1L, VPS72, CWC15, COPB2, MAN1B1, CLINT1, THY1, GP5, SMTN,
AK6, STX5, CCNA2, YKT6, AOC3, CYP1A1, RAE1, PPP1R14A, MTR, CCNB1, PLEK, SNAP91, MAPK9, PLS1, AP1M2, CSN3, FOXP2, TUBA1A, CD34, CYP7A1, CTSA, LBR, TACR1

Gene set: cell plate
The nascent cell membrane and cell wall structure that forms between two daughter nuclei near the center of a dividing plant cell. It develops at the equitorial region of the phragmoplast. It grows outwards to join with the lateral walls and form two daughter cells. (Gene Ontology, GO_0009504)
